GO term: glycolipid translocation
Species: Candida parapsilosis CDC317
Database: Gene Ontology annotations
Description: The translocation, or flipping, of glycolipid molecules from one monolayer of a membrane bilayer to the opposite monolayer.
Identifier: GO:0034203
Parent terms: is a lipid translocation; is a glycolipid transport
Aspect: biological process
Evidence codes: IEA electronic annotation

Genes annotated directly (1):
- CPAR2_303950 (aminophospholipid-translocating P4-type ATPase): acts upstream of or within, IEA
